# Temtamy syndrome

Organism: Homo sapiens
Source: Enrichr library Rare Diseases GeneRIF ARCHS4 Predictions
Set type: genes associated with a disease
Resource: https://www.ncbi.nlm.nih.gov/gene/about-generif

Genes (200):
ABL1, ACTN1, ADAM33, ADAM9, ADAMTS12, ADAMTS2, ADAMTS7, ADGRA2, AFAP1, ALDH1L2, ANGPTL2, ANTXR1, APP, ARHGEF17, ATP2B4, ATRN, B3GNT9, BGN, BMP1, C1R, CALD1, CALU, CAVIN1, CCDC80, CCN1,
CCN2, CD151, CD248, CDC42BPB, CDH11, CHPF, CHPF2, CHST3, CKAP4, CLIC4, CLMP, CNOT12, COL12A1, COL16A1, COL18A1, COL1A1, COL1A2, COL3A1, COL4A2, COL5A1, COL5A2, COL6A1, COL6A2, COL6A3, CREB3L1,
CRIM1, CRTAP, CTHRC1, CTNNA1, DAG1, DDR2, DENND2B, DKK3, DOCK1, EFEMP2, EHD2, EMILIN1, EPB41L2, EVC, EXT1, EXT2, FAM114A1, FBLN1, FBLN2, FBLN5, FBN1, FERMT2, FGFR1, FKBP10, FKBP9,
FN1, FNDC3B, FRMD6, FSTL1, GALNT2, GANAB, GAS6, GNG12, GPC1, GPX8, HDLBP, HEG1, HTRA1, IGFBP4, IGFBP6, IL6ST, IRS1, ISLR, ITGA11, ITGAV, ITGB1, ITGB5, ITGBL1, JCAD, KANK2,
KIRREL1, LAMA2, LAMA4, LAMB1, LAMB2, LAMC1, LIMA1, LOX, LOXL1, LOXL2, LRP1, LTBP1, LTBP2, LZTS2, MAP4, MARVELD1, MEGF8, MFGE8, MMP14, MMP2, MRC2, MRGPRF, MXRA5, MXRA7, MXRA8,
MYL9, MYLK, MYO1B, MYO1C, MYOF, NDST1, NFATC4, NFE2L1, NIBAN2, NID1, NID2, NOMO1, OSMR, P3H3, PALLD, PAMR1, PARVA, PCDHGA12, PCDHGB5, PCOLCE, PDGFRB, PLOD1, PLPP3, PLXNA1, POFUT2,
PRRX1, PTK7, PTPRK, PXDC1, PXDN, RAB11FIP5, RAI14, RCN3, RECK, RHBDF1, RRBP1, SASH1, SCARA3, SCARF2, SEC24D, SEC61A1, SELENON, SEPTIN10, SEPTIN11, SEPTIN2, SERPINH1, SH3BP4, SH3PXD2A, SH3PXD2B, SHC1,
SLC12A4, SLC39A7, SLIT3, SNX33, SPARC, SSC5D, STC2, SYDE1, TAGLN, TEAD1, TEAD3, THBS2, TIMP2, TPM4, TRAM2, TRIO, TSPAN9, TWIST2, VASN, VEGFC, WNT5B, WWC2, YAP1, ZC3H7B, ZCCHC24
